# Butyrate Response Factor 1 (BRF1) binds and destabilizes mRNA

Organism: Homo sapiens
Source: miEAA, miRPathDB Reactome mature

microRNAs (6):
- hsa-miR-143-3p
- hsa-miR-206
- hsa-miR-24-3p
- hsa-miR-30a-3p
- hsa-miR-4765
- hsa-miR-542-3p
